Organism: Homo sapiens
Source: DGIdb

Targets (4):
- CA1 (carbonic anhydrase 1): DTC, TTD
- CA12 (carbonic anhydrase 12): TTD
- CA2 (carbonic anhydrase 2): TTD
- NFE2L2 (NFE2 like bZIP transcription factor 2): DTC

Compound: PHENOL
